# PMC9243239-DataSheet 1.docx-0-ABL1 ABL1

Organism: Homo sapiens
Source: Enrichr library Rummagene kinases
Set type: gene sets mined from supplementary tables of open-access papers
Resource: https://rummagene.com/

Genes (54):
MITF, PIK3C2B, STAG2, MAPK3, CYLD, BCL2L11, SUZ12, ARID5B, CCN6, FGF14, PLK1, JAK1, CCNE1, SOD2, FH, PAX5, ERRFI1, NOTCH3, ALOX12B, RHOA, AXIN1, H3C15, DDR2, XPO1, TYRO3,
CEBPA, EPHB4, MTHFR, EMSY, SBDS, KIT, EZR, LRP1B, CDK12, FANCL, NUTM1, H3C13, CRLF2, PRKCI, NCOR1, RAD52, IL6R, SMARCA2, H3C14, TOP1, BRCA1, EGFR, IDH1, GNA11, GSTT1,
FYN, QKI, TGFBR2, SF3B1

Study: PMC9243239
